# nucleotide metabolic process

Organism: Rattus norvegicus
Source: Gene Ontology annotations
Aspect: biological process
Further genes annotated only to more specific terms: 387
Evidence codes: IEA electronic annotation; ISO sequence orthology; ISS sequence or structural similarity

The chemical reactions and pathways involving a nucleotide, a nucleoside that is esterified with (ortho)phosphate or an oligophosphate at any hydroxyl group on the glycose moiety; may be mono-, di- or triphosphate; this definition includes cyclic nucleotides (nucleoside cyclic phosphates).

Genes annotated directly (3):
- Acp3 (acid phosphatase 3): involved in, IEA; ISO
- Ampd2 (adenosine monophosphate deaminase 2): acts upstream of or within, ISO
- Nme6 (NME/NM23 nucleoside diphosphate kinase 6): involved in, ISS (occurs in mitochondrial matrix); ISO

Genes annotated directly: involved in, IEA (4):
Gmpr2, Nt5c1b, Nt5c1a, Gmpr

Identifier: GO:0009117
Synonyms: nucleotide metabolism
Parent terms: is a nucleoside phosphate metabolic process
Child terms with annotated genes: purine nucleotide metabolic process (346); pyrimidine nucleotide metabolic process (48); nucleotide biosynthetic process (174); nucleotide catabolic process (131); cyclic nucleotide metabolic process (54); ribonucleotide metabolic process (291); 2'-deoxyribonucleotide metabolic process (46); diadenosine polyphosphate metabolic process (8); nicotinamide nucleotide metabolic process (144); flavin adenine dinucleotide metabolic process (2)
